3' overhang single-stranded DNA endonuclease activity
Bos taurus, Gene Ontology annotations

Catalysis of the hydrolysis of ester linkages within 3' overhang single-stranded deoxyribonucleic acid by creating internal breaks.

Identifier: GO:1990599
Synonyms: 3' overhang single-stranded DNA endodeoxyribonuclease activity
Parent terms: is a single-stranded DNA endonuclease activity
Aspect: molecular function
Evidence codes: IBA biological aspect of ancestor; IEA electronic annotation; ISS sequence or structural similarity

Genes annotated directly (4):
- ERCC4 (ERCC excision repair 4, endonuclease catalytic subunit): contributes to, IBA; IEA
- SND1 (staphylococcal nuclease and tudor domain containing 1): enables, IEA; ISS
- ASTE1 (asteroid homolog 1): enables, IEA
- ERCC1 (ERCC excision repair 1, endonuclease non-catalytic subunit): contributes to, IEA
